Organism: Aspergillus nidulans FGSC A4
Source: Gene Ontology annotations
Aspect: molecular function
Evidence codes: IBA biological aspect of ancestor; IEA electronic annotation

Genes annotated directly (1):
- gfa1: enables, IBA; IEA

GO term: L-glutamine:D-fructose-6-phosphate transaminase (isomerizing) activity
Catalysis of the reaction: D-fructose 6-phosphate + L-glutamine = D-glucosamine 6-phosphate + L-glutamate.
Identifier: GO:0004360
Synonyms: glucosamine-6-phosphate isomerase (glutamine-forming) activity; glutamine-fructose-6-phosphate transaminase (isomerizing) activity
Parent terms: is a amino acid transaminase activity
